Organism: Saccharomyces cerevisiae S288C
Source: Gene Ontology annotations
Aspect: biological process
Evidence codes: IDA direct assay

Genes annotated directly (1):
- VHT1 (Vht1p): involved in, IDA PMID:10373489

GO term: biotin transport
The directed movement of biotin into, out of or within a cell, or between cells, by means of some agent such as a transporter or pore. Biotin is cis-tetrahydro-2-oxothieno(3,4-d)imidazoline-4-valeric acid; the (+) enantiomer is very widely distributed in cells and serves as a carrier in a number of enzymatic beta-carboxylation reactions.
Identifier: GO:0015878
Synonyms: vitamin B7 transport; vitamin H transport
Parent terms: is a monocarboxylic acid transport; is a vitamin transport; is a nitrogen compound transport; is a sulfur compound transport
